HAD Asp-based non-protein phosphatases
Homo sapiens, HGNC gene groups

References: PMID:22607316.

Identifier: HGNC group 1045
Parent terms: subgroup of HAD Asp-based phosphatases
Child terms with annotated genes: Lipins (LPIN) (3)

Members (11):
ENOPH1, EPHX2, LHPP, NANP, PHOSPHO1, PHOSPHO2, PMM1, PMM2, PNKP, PSPH, PUDP

Further genes annotated to more specific terms (3):
LPIN2, LPIN3, LPIN1
